# regulation of circadian rhythm

Organism: Xenopus tropicalis
Source: Gene Ontology annotations
Aspect: biological process
Evidence codes: IBA biological aspect of ancestor; IEA electronic annotation; ISS sequence or structural similarity

Any process that modulates the frequency, rate or extent of a circadian rhythm. A circadian rhythm is a biological process in an organism that recurs with a regularity of approximately 24 hours.

Genes annotated directly (3):
- opn4 (opsin 4): involved in, IBA
- ppp1cb (protein phosphatase 1, catalytic subunit, beta isozyme): involved in, IBA
- ppp1cc (protein phosphatase 1, catalytic subunit, gamma isozyme): involved in, IBA

Genes annotated directly: acts upstream of or within, IEA (4):
fbxl21 fbxl3 fbxw7 ube3a

Genes annotated directly: acts upstream of or within, ISS (4):
hdac3, id2, kdm2a, tardbp

Further genes annotated to more specific terms (13):
cry2, per1, XB5887600, cry4, cipc, LOC100144974, cry1, per2, LOC100485719, per3, parp1, gna11, gnaq

Identifier: GO:0042752
Parent terms: is a regulation of biological process
Regulates: regulates circadian rhythm
Child terms with annotated genes: entrainment of circadian clock (10); regulation of circadian sleep/wake cycle (1); negative regulation of circadian rhythm (2)
